NCIH2347
Homo sapiens, Harmonizome dataset CCLE Cell Line Gene Mutation Profiles

Set type: cell line
Association: gene-cell line associations by mutation of gene in cell line
Measurement: gene mutation by hybrid capture sequencing

Genes (163):
AAK1, ACACA, ADAM28, ADAM29, ADCK1, ADGRB3, ADGRG4, AIFM1, AKAP12, AKAP9, ARFGEF1, ASPH, ASTN1, ATF2, ATRX, BMP4, BRCA1, BRD2, CACNA1F, CACNB2, CASP2, CCDC50, CCNA1, CDC25C, CDK17,
CDK18, CDK8, CEP43, CHD1, CHD8, CLTCL1, CNBP, CNTN5, COL3A1, COQ8A, COQ8B, CREB3L2, CSMD3, CXCL12, CXCR4, CYP19A1, DRD2, DST, EHBP1, EIF4B, EP300, EPHA5, EPHA6, ETV1, EWSR1,
FANCM, FGFR3, FGFR4, FLI1, FLNA, FLNC, FLT1, FMN2, FN1, FURIN, GCNT2, GH1, GLI2, GRIA3, GRIK1, GUCY2C, HIF1A, HNRNPH1, HSP90AB1, HSP90B1, IL21R, ILK, ITGA10, ITGB4, ITIH6,
ITPR1, KALRN, KDR, KIAA1549, KMT2C, KRAS, LRGUK, LRP1B, MAF, MAML1, MAML3, MAP2K4, MAP2K7, MAP3K1, MAP3K14, MAP3K3, MAP4K4, MAPKAPK3, MAPKBP1, MGA, MINK1, MUSK, MYH1, MYH9, MYO18B,
MYT1, NBN, NCAM1, NEK10, NF1, NIPBL, NLRP3, NPM1, NPR1, NR1H2, NRAS, NSD1, NTSR1, NUP133, OBSCN, PAK5, PAX3, PDE4DIP, PDGFRA, PER1, PI4KA, PIGU, PMS1, PPP3CB, PRKCA,
PRKDC, PRKX, PTPN1, PTPRD, RAG1, RASA3, RASGRF1, RECQL4, RET, RGL2, RIOK2, RPS6KA6, RPS6KB1, RPS6KL1, SLC29A1, STK31, STK32B, SULF2, TAB1, TG, TGFB2, TIE1, TLR7, TMEM123, TOX3,
TP63, TRPS1, TRRAP, TSC1, TTN, UNC79, VEGFC, VEGFD, WNK3, WNK4, YES1, ZAP70, ZNF423
